phenylalanine-tRNA ligase complex
Arabidopsis thaliana, Gene Ontology annotations

An enzyme complex that catalyzes the ligation of phenylalanine to tRNA(Phe), forming L-phenylalanyl-tRNA(Phe).

Identifier: GO:0009328
Parent terms: is a catalytic complex; part of cytoplasm
Aspect: cellular component
Evidence codes: IBA biological aspect of ancestor

Genes annotated directly (2):
- AT1G72550 (tRNA synthetase beta subunit family protein): part of, IBA
- AT4G39280 (phenylalanyl-tRNA synthetase, putative / phenylalanine-tRNA ligase): part of, IBA
